Set: regulation of postsynaptic membrane potential
Species: Homo sapiens
Database: Harmonizome dataset GO Biological Process Annotations 2023
Description: Any process that modulates the establishment or extent of the postsynaptic membrane potential, which is generated by changes in the membrane potential of the post synaptic neuron that receives information at a synapse. The presynaptic neuron releases neurotransmitters into the synaptic cleft which bind to receptors on the postsynaptic neuron. After being bound by the neurotransmitters, these receptors can open or close an ion channel, allowing ions to enter or leave the cell and therefore altering the membrane potential of the postsynaptic neuron. (Gene Ontology, GO_0060078)
Link: http://amigo.geneontology.org/amigo/term/GO_0060078
Set type: biological process
Association: gene-biological process associations from curated gene annotations
Measurement: association by literature curation

Genes (36):
- FOXM1 (forkhead box M1)
- CHRNA4 (cholinergic receptor nicotinic alpha 4 subunit)
- GRIN2A (glutamate ionotropic receptor NMDA type subunit 2A)
- GRIN2B (glutamate ionotropic receptor NMDA type subunit 2B)
- GABRA2 (gamma-aminobutyric acid type A receptor subunit alpha2)
- NLGN3 (neuroligin 3)
- ARRB2 (arrestin beta 2)
- GRIN2D (glutamate ionotropic receptor NMDA type subunit 2D)
- GSK3B (glycogen synthase kinase 3 beta)
- GSK3A (glycogen synthase kinase 3 alpha)
- GABRE (gamma-aminobutyric acid type A receptor subunit epsilon)
- GABRA3 (gamma-aminobutyric acid type A receptor subunit alpha3)
- DRD2 (dopamine receptor D2)
- GABRG3 (gamma-aminobutyric acid type A receptor subunit gamma3)
- INSYN2A (inhibitory synaptic factor 2A)
- GABRA5 (gamma-aminobutyric acid type A receptor subunit alpha5)
- NPAS4 (neuronal PAS domain protein 4)
- GRIN2C (glutamate ionotropic receptor NMDA type subunit 2C)
- AKT1 (AKT serine/threonine kinase 1)
- DRD4 (dopamine receptor D4)
- GLRA1 (glycine receptor alpha 1)
- GRID2 (glutamate ionotropic receptor delta type subunit 2)
- RAB3GAP1 (RAB3 GTPase activating protein catalytic subunit 1)
- GRIN1 (glutamate ionotropic receptor NMDA type subunit 1)
- GABRG2 (gamma-aminobutyric acid type A receptor subunit gamma2)
- LRRK2 (leucine rich repeat kinase 2)
- CHRNA3 (cholinergic receptor nicotinic alpha 3 subunit)
- MAPK8IP2 (mitogen-activated protein kinase 8 interacting protein 2)
- NPFF (neuropeptide FF-amide peptide precursor)
- MEF2C (myocyte enhancer factor 2C)
- INSYN1 (inhibitory synaptic factor 1)
- INSYN2B (inhibitory synaptic factor family member 2B)
- GABRG1 (gamma-aminobutyric acid type A receptor subunit gamma1)
- GABRA1 (gamma-aminobutyric acid type A receptor subunit alpha1)
- GABRA6 (gamma-aminobutyric acid type A receptor subunit alpha6)
- GABRA4 (gamma-aminobutyric acid type A receptor subunit alpha4)
